# peptidyl-S-diacylglycerol-L-cysteine biosynthetic process from peptidyl-cysteine

Organism: Homo sapiens
Source: Harmonizome dataset GO Biological Process Annotations 2025
Set type: biological process
Association: gene-biological process associations from curated gene annotations
Measurement: association by literature curation

The modification of peptidyl-cysteine to form peptidyl-S-diacylglycerol-L-cysteine; the oleate and palmitate actually represent mixtures of saturated (generally at 3') and unsaturated (generally at 2') fatty acids. (Gene Ontology, GO_0018231)

Genes (15):
- GOLGA7 (golgin A7)
- ZDHHC14 (zDHHC palmitoyltransferase 14)
- ZDHHC19 (zDHHC palmitoyltransferase 19)
- ZDHHC2 (zDHHC palmitoyltransferase 2)
- ZDHHC15 (zDHHC palmitoyltransferase 15)
- ZDHHC3 (zDHHC palmitoyltransferase 3)
- CLIP3 (CAP-Gly domain containing linker protein 3)
- ZDHHC7 (zDHHC palmitoyltransferase 7)
- ZDHHC8 (zDHHC palmitoyltransferase 8)
- ZDHHC11 (zDHHC palmitoyltransferase 11)
- ZDHHC9 (zDHHC palmitoyltransferase 9)
- ZDHHC21 (zDHHC palmitoyltransferase 21)
- ZDHHC18 (zDHHC palmitoyltransferase 18)
- ZDHHC12 (zDHHC palmitoyltransferase 12)
- ZDHHC20 (zDHHC palmitoyltransferase 20)

Link: http://amigo.geneontology.org/amigo/term/GO:0018231
